Organism: Schizosaccharomyces pombe
Source: Gene Ontology annotations
Aspect: molecular function
Evidence codes: IEA electronic annotation

Genes annotated directly (1):
- dph7 (WD repeat-containing protein): enables, IEA

GO term: diphthine methylesterase activity
Catalysis of the reaction: diphthine methyl ester + H2O = diphthine + H+ + methanol.
Identifier: GO:0061685
Parent terms: is a carboxylic ester hydrolase activity
